Organism: Homo sapiens
Source: GeneSigDB
Tissue: Breast
Study organism: Human
Platform: Custom cDNA Array
Source paper: PMID 17470200, Table11

Genes (10):
- TCF21 (transcription factor 21)
- PTX3 (pentraxin 3)
- CCN1 (cellular communication network factor 1)
- CCN2 (cellular communication network factor 2)
- RASGRF2 (Ras protein specific guanine nucleotide releasing factor 2)
- SEPSECS (Sep (O-phosphoserine) tRNA:Sec (selenocysteine) tRNA synthase)
- BRAP (BRCA1 associated protein)
- ZNF587 (zinc finger protein 587)
- CTDSPL2 (CTD small phosphatase like 2)
- ADGRL1 (adhesion G protein-coupled receptor L1)

Signature: Breast_Albrektsen07_10genes
Table 1 Genes regulated by factor VIIa (FVIIa) (P < 0.01 and more than 2-fold) as well as both protease-activated receptor 1 (PAR1) and PAR2 agonist peptides in MDA-MB231 cells exposed to the agonist for 1 h
